# Kinome_3745

Organism: Homo sapiens
Source: DSigDB
Evidence: kinase inhibitor profiling, Roche panel

Targets (1):
- PRKCQ (protein kinase C theta): Ki 7.94328 nM
